# Multiple myeloma (hyperdiploidy)

Organism: Homo sapiens
Source: Harmonizome dataset GWAS Catalog SNP-Phenotype Associations
Set type: phenotype
Association: gene-phenotype associations by manual GWAS curation
Measurement: genetic association by data aggregation from genome-wide association and other genetic association studies

Genes (7):
ULK4 DNAH11 DIO1 MED24 CCND1 TNKS MECOM

Link: https://www.ebi.ac.uk/gwas/search?query=Multiple myeloma (hyperdiploidy)
